Organism: Homo sapiens
Source: CellMarker 2.0
Tissue: Peripheral blood
Condition: normal

Marker genes (59):
- IGHD (immunoglobulin heavy constant delta): experiment (PMID 34895340)
- BACH2 (BACH transcriptional regulator 2): experiment (PMID 34385315)
- CD22 (CD22 molecule): experiment (PMID 31857451, 34702946)
- CR2 (complement C3d receptor 2): reported as CD21; experiment (PMID 25799053, 31142473, 34621271, 34702946)
- TCL1A (TCL1 family AKT coactivator A): experiment (PMID 34895340)
- IL7R (interleukin 7 receptor): reported as CD127; experiment (PMID 34621271)
- CD37 (CD37 molecule): single-cell sequencing (PMID 29361178)
- CD38 (CD38 molecule): experiment (PMID 25187226, 25799053, 34621271)
- CALR (calreticulin): experiment (PMID 34385315)
- CD27 (CD27 molecule): experiment (PMID 21278234, 25187226, 25799053, 31142473, 33463551, 34621271)
- CD81 (CD81 molecule): experiment (PMID 34702946)
- BCL11A (BCL11 transcription factor A): experiment (PMID 34895340)
- MS4A1 (membrane spanning 4-domains A1): reported as CD20; experiment (PMID 25799053, 30954475, 32788748, 33463551, 33501914, 33603736, 33677468, 33717140, 33815388, 34012444, 34385315, 34620862); single-cell sequencing (PMID 29230012)
- CD24 (CD24 molecule): experiment (PMID 25799053)
- AIM2 (absent in melanoma 2): experiment (PMID 34895340)
- YBX3 (Y-box binding protein 3): experiment (PMID 34895340)
- TNFRSF13C (TNF receptor superfamily member 13C): experiment (PMID 34895340)
- IgD: experiment (PMID 25187226, 25799053, 34621271)
- ITGAX (integrin subunit alpha X): experiment (PMID 31142473)
- TBX21 (T-box transcription factor 21): reported as T-bet; experiment (PMID 31142473)
- JCHAIN (joining chain of multimeric IgA and IgM): reported as IGJ; experiment (PMID 31477722, 34385315, 34895340)
- CD1C (CD1c molecule): experiment (PMID 34621271)
- FCGR2A (Fc gamma receptor IIa): experiment (PMID 34702946)
- HLA-A (major histocompatibility complex, class I, A): experiment (PMID 33501914)
- SWAP70 (switching B cell complex subunit SWAP70): experiment (PMID 34895340)
- PAX5 (paired box 5): experiment (PMID 34895340)
- TNFRSF17 (TNF receptor superfamily member 17): experiment (PMID 34385315)
- IL4R (interleukin 4 receptor): experiment (PMID 34895340)
- HLA-DPB1 (major histocompatibility complex, class II, DP beta 1): experiment (PMID 34895340)
- IGHA1 (immunoglobulin heavy constant alpha 1): experiment (PMID 34895340)
- CD5 (CD5 molecule): experiment (PMID 25799053)
- CD19 (CD19 molecule): experiment (PMID 21278234, 25187226, 25799053, 27018867, 27867036, 31045577, 31354747, 31857451, 33296687, 33463551, 33501914, 33692781); single-cell sequencing (PMID 29230012)
- LILRA4 (leukocyte immunoglobulin like receptor A4): experiment (PMID 31477722)
- XBP1 (X-box binding protein 1): experiment (PMID 34385315)
- IGKC (immunoglobulin kappa constant): experiment (PMID 34950144)
- MZB1 (marginal zone B and B1 cell specific protein): experiment (PMID 31477722, 34385315)
- ZAP70 (zeta chain of T cell receptor associated protein kinase 70): experiment (PMID 25187226)
- CD40LG (CD40 ligand): experiment (PMID 21278234, 25799053, 34621271)
- CD79B (CD79b molecule): experiment (PMID 33603736, 34385315, 34697287, 34895340, 34950144, 35111153); single-cell sequencing (PMID 29230012)
- CD72 (CD72 molecule): experiment (PMID 34702946)
- FAS (Fas cell surface death receptor): reported as CD95; experiment (PMID 31142473, 34621271)
- PLPP5 (phospholipid phosphatase 5): experiment (PMID 34895340)
- FCRLA (Fc receptor like A): experiment (PMID 34895340)
- IL2RA (interleukin 2 receptor subunit alpha): reported as CD25; experiment (PMID 34621271)
- IGHM (immunoglobulin heavy constant mu): experiment (PMID 34895340, 34950144)
- AHNAK (AHNAK nucleoprotein): experiment (PMID 34895340)
- FCER2 (Fc epsilon receptor II): experiment (PMID 34895340)
- CD74 (CD74 molecule): experiment (PMID 28263960, 33501914)
- BLNK (B cell linker): single-cell sequencing (PMID 29230012)
- IGHG2 (immunoglobulin heavy constant gamma 2 (G2m marker)): experiment (PMID 34385315)
- CD40 (CD40 molecule): experiment (PMID 34702946)
- ITGB1 (integrin subunit beta 1): experiment (PMID 34895340)
- SPIB (Spi-B transcription factor): experiment (PMID 34895340)
- Leu-12: experiment (PMID 11193739)
- CD79A (CD79a molecule): experiment (PMID 30954475, 33363531, 33603736, 34385315, 34697287, 34702946, 34758319, 34950144, 35069521, 35095917, 35111153, 35172892); single-cell sequencing (PMID 29230012, 29361178)
- CD79: experiment (PMID 31857451)
- PTPRC (protein tyrosine phosphatase receptor type C): reported as CD45; experiment (PMID 25187226, 25799053, 33501914, 33692781, 34012444)
- NFKBIA (NFKB inhibitor alpha): experiment (PMID 34895340)
- FCRL1 (Fc receptor like 1): experiment (PMID 34895340)

Cell type: B cell, Peripheral blood
Cell Ontology: CL:0000236
Papers: Immunocytochemical analysis of cellular infiltrates in human appendicitis. Surgery today 2001 (PMID 11193739) | Pivotal advance: CD45RB glycosylation is specifically regulated during human peripheral B cell differentiation. Journal of leukocyte biology 2011 (PMID 21278234) | Memory B cell subsets and plasmablasts are lower in early than in long-standing rheumatoid arthritis. BMC immunology 2014 (PMID 25187226) | A method for identification and analysis of non-overlapping myeloid immunophenotypes in humans. PloS one 2015 (PMID 25799053) | CD19 negative precursor B acute lymphoblastic leukemia (B-ALL)-Immunophenotypic challenges in diagnosis and monitoring: A study of three cases. Cytometry. Part B, Clinical cytometry 2016 (PMID 27018867) | DNA Methylation Dynamics of Human Hematopoietic Stem Cell Differentiation. Cell stem cell 2016 (PMID 27867036) | Visualization and analysis of single-cell RNA-seq data by kernel-based similarity learning. Nature methods 2017 (PMID 28263960) | Estimation of immune cell content in tumour tissue using single-cell RNA-seq data. Nature communications 2017 (PMID 29230012)
